Meesmann corneal dystrophy 1
Mus musculus, Alliance of Genome Resources disease annotations

A Messmann corneal dystrophy that is characterized by the presence of multitudinous microcysts within the anterior epithelium and that has material basis in heterozygous mutation in the KRT12 gene on chromosome 17q21.

Identifier: DOID:0080670
Synonyms: MECD1
Parent terms: is a autosomal dominant disease; is a Meesmann corneal dystrophy
Evidence codes: IEA electronic annotation

Associated genes (1):
- Krt12 (keratin 12): implicated via orthology, IEA based on KRT12 (Hsa)
